Organism: Mus musculus
Source: Mouse Genome Informatics, Mammalian Phenotype annotations of single-gene genotypes

Genes whose perturbation gives this phenotype (6):
- Duox2 (dual oxidase 2): Duox2<thyd>/Duox2<thyd> PMID:17440044
- Gata3 (GATA binding protein 3): Gata3<tm1Gsv>/Gata3<tm1Gsv> PMID:11135239; Gata3<tm2Gsv>/Gata3<tm2Gsv> PMID:11135239
- Igf1 (insulin-like growth factor 1): Igf1<tm1Arge>/Igf1<tm1Arge> PMID:11567053
- Pax8 (paired box 8): Pax8<tm1Pgr>/Pax8<tm1Pgr> PMID:14981357
- Thrb (thyroid hormone receptor beta): Thrb<tm1Df>/Thrb<tm1Df> PMID:11739587
- Tpo (thyroid peroxidase): Tpo<tee>/Tpo<tee> PMID:24297261; Tpo<tee-2J>/Tpo<tee-2J> PMID:24297261

Phenotype: delayed inner ear development
slowed progression to structurally mature components of the labyrinth, including the semicircular canals, vestibule and cochlea
Identifier: MP:0004664
Parent terms: is a abnormal inner ear development
